Arthrobacter sp. PY1: curated Gene Ontology annotations
Source: UniProt-GOA
Evidence codes: EXP inferred from experiment

pyrrole-2-carboxylate monooxygenase (NADH) activity (molecular function, GO:0034938)
- P37365 (Pyrrole-2-carboxylate oxygenase): enables, EXP PMID:8011178
